# HP_ABNORMAL_CIRCULATING_CHLORIDE_CONCENTRATION

Organism: Homo sapiens
Source: MSigDB 2026.2.Hs, Human Phenotype Ontology

Abnormal circulating chloride concentration. Any deviation from the normal concentration of chloride in the blood circulation. []

Members (13):
- ATP6V1B1 (ATPase H+ transporting V1 subunit B1)
- BSND (barttin CLCNK type accessory subunit beta)
- CLCNKA (chloride voltage-gated channel Ka)
- CLCNKB (chloride voltage-gated channel Kb)
- CUL3 (cullin 3)
- CYP27B1 (cytochrome P450 family 27 subfamily B member 1)
- KCNJ1 (potassium inwardly rectifying channel subfamily J member 1)
- KLHL3 (kelch like family member 3)
- MAGED2 (MAGE family member D2)
- SLC12A1 (solute carrier family 12 member 1)
- SLC26A3 (solute carrier family 26 member 3)
- WNK1 (WNK lysine deficient protein kinase 1)
- WNK4 (WNK lysine deficient protein kinase 4)

Exact source: HP:0011422
